Organism: Homo sapiens
Source: DrugCentral

Targets (14):
- ADRA1A (adrenoceptor alpha 1A): pKi 6.74; gpcr
- ADRA2A (adrenoceptor alpha 2A): pKi 6.82; gpcr
- CHRM2 (cholinergic receptor muscarinic 2): pKi 5.62; gpcr
- CHRM4 (cholinergic receptor muscarinic 4): pKi 5.357; gpcr
- CYP2D6 (cytochrome P450 family 2 subfamily D member 6 (gene/pseudogene)): enzyme
- DRD2 (dopamine receptor D2): pKi 6.979; gpcr
- DRD3 (dopamine receptor D3): pKi 7.063; gpcr
- DRD4 (dopamine receptor D4): pKi 6.387; gpcr
- HRH1 (histamine receptor H1): pKi 6.237; gpcr
- HTR1A (5-hydroxytryptamine receptor 1A): pKi 5.658; gpcr
- HTR1D (5-hydroxytryptamine receptor 1D): pKi 5.469; gpcr
- HTR2A (5-hydroxytryptamine receptor 2A): pKi 6.717; gpcr
- HTR2C (5-hydroxytryptamine receptor 2C): pKi 5.678; gpcr
- KCNH2 (potassium voltage-gated channel subfamily H member 2): ion channel

Compound: melperone
